# PC(18:4(6Z,9Z,12Z,15Z)/18:3(6Z,9Z,12Z))

Organism: Homo sapiens
Source: Harmonizome dataset HMDB Metabolites of Enzymes
Set type: metabolite
Association: protein-metabolite associations by manual literature curation
Measurement: association by literature curation

Genes (77):
PLA2G2F, SGMS2, PLA2G12B, PLD4, PCYT1A, LPCAT1, PLA2G5, PITPNM2, ATP10B, PLA2G12A, LYPLA2, LRAT, PLA2G4E, PLD6, LPCAT2, PLA2G4F, PEBP1, PEBP4, PLA2G2A, PLSCR1, PLD1, SCGB1A1, SGMS1, ATP11B, PCTP,
PLD2, PLA2G3, PLA2G4C, PNPLA6, PLA2G2C, PITPNM1, ATP10D, PITPNM3, BDH1, PLA2G6, ATP8B4, PTDSS1, PLA2G4B, PLSCR4, PITPNB, ATP8B3, ATP11C, PEMT, PLA2G1B, PLCD3, CLC, PLA2G2E, APOA5, PLA2G4D, PLA2G4A,
ATP8B2, PLSCR5, ATP8B1, LCAT, PLD3, PITPNA, PLTP, PCYT1B, CHKA, ATP11A, PLB1, ATP9A, MOGAT2, PLA2G15, ATP8A2, ATP8A1, CEPT1, PLSCR3, PLSCR2, PLA2G2D, ARFGAP1, ATP10A, PLA2G10, LPCAT3, CHPT1,
ABCB4, LYPLA1

Link: http://www.hmdb.ca/metabolites/HMDB08238
